# peroxisome

Organism: Mus musculus
Source: Gene Ontology annotations
Aspect: cellular component
Evidence codes: EXP inferred from experiment; IBA biological aspect of ancestor; IDA direct assay; IEA electronic annotation; IMP mutant phenotype; ISA sequence alignment; ISM sequence model; ISO sequence orthology; ISS sequence or structural similarity; TAS traceable author statement

A small organelle enclosed by a single membrane, and found in most eukaryotic cells. Contains peroxidases and other enzymes involved in a variety of metabolic processes including free radical detoxification, lipid catabolism and biosynthesis, and hydrogen peroxide metabolism.

Genes annotated directly (82):
- Pxt1 (peroxisomal, testis specific 1): located in, IDA (part of spermatocyte) PMID:18160785; IDA PMID:20068295; IDA (part of spermatocyte) PMID:21460186; IEA
- Xdh (xanthine dehydrogenase): is active in, ISO; ISO PMID:3443108 | located in, IEA
- Isoc1 (isochorismatase domain containing 1): located in, ISO; ISS PMID:14561759
- Dhrs7b (dehydrogenase/reductase 7B): located in, IDA PMID:28930673
- Acad11 (acyl-Coenzyme A dehydrogenase family, member 11): located in, EXP PMID:17768142; ISS; IEA; ISO
- Lacc1 (laccase domain containing 1): is active in, IBA | located in, ISS; IEA; ISO
- Slc27a2 (solute carrier family 27 (fatty acid transporter), member 2): located in, IDA (part of liver) PMID:12048192; IMP (part of liver) PMID:12719378; TAS PMID:15464426; IDA PMID:20530735; 1 more
- Tysnd1 (trypsin domain containing 1): is active in, IBA | located in, IEA; ISS; ISO
- Pex6 (peroxisomal biogenesis factor 6): is active in, ISO | located in, IEA; ISO
- Acot8 (acyl-CoA thioesterase 8): located in, IDA PMID:14561759; ISO
- Ptgr3 (prostaglandin reductase 3): located in, IDA PMID:19091015; IEA
- Dhrs2 (dehydrogenase/reductase member 2): located in, IEA
- Ehhadh (enoyl-Coenzyme A, hydratase/3-hydroxyacyl Coenzyme A dehydrogenase): is active in, IBA | located in, TAS PMID:10336479; ISS; IEA; ISO
- Urad (ureidoimidazoline (2-oxo-4-hydroxy-4-carboxy-5) decarboxylase): is active in, IDA PMID:16462750; IBA; ISM PMID:16462750 | located in, IEA
- Plaat3 (phospholipase A and acyltransferase 3): located in, IDA PMID:22134920
- Slc22a21 (solute carrier family 22 (organic cation transporter), member 21): located in, IDA PMID:12535646
- Ddo (D-aspartate oxidase): is active in, ISO | located in, ISO; IEA
- Hsd17b4 (hydroxysteroid (17-beta) dehydrogenase 4): is active in, IBA | located in, IDA (part of fibroblast; part of skin) PMID:12897163; ISS; IEA; ISO
- Acnat2 (acyl-coenzyme A amino acid N-acyltransferase 2): is active in, IBA | located in, ISS; IEA
- Nudt19 (nudix hydrolase 19): located in, EXP PMID:16185196; EXP PMID:29378847; IEA
- Acot4 (acyl-CoA thioesterase 4): is active in, IBA | located in, IDA PMID:14561759; EXP PMID:16141203; TAS PMID:16940157; IEA; 1 more
- Uox (urate oxidase): is active in, IDA PMID:16462750; IDA PMID:3200253; IBA | located in, TAS PMID:11461119; IEA; ISO
- Serhl (serine hydrolase-like): located in, IEA; ISS PMID:11352564
- Mavs (mitochondrial antiviral signaling protein): located in, IDA (part of macrophage; part of fibroblast) PMID:20451243; IDA PMID:22745163; ISS; IEA; 1 more
- Mff (mitochondrial fission factor): is active in, IBA | located in, IDA (part of fibroblast) PMID:20451243; ISS; IEA; ISO
- Pex39 (peroxisomal biogenesis factor 39): located in, ISS
- Idi1 (isopentenyl-diphosphate delta isomerase): is active in, IBA | located in, ISO; ISS; IEA
- Hao2 (hydroxyacid oxidase 2): located in, EXP PMID:10777549; IEA; ISO
- Acot3 (acyl-CoA thioesterase 3): is active in, IBA | located in, IDA PMID:15007068; TAS PMID:16940157; IEA
- Dao (D-amino acid oxidase): located in, ISS
- Syt7 (synaptotagmin VII): located in, IDA PMID:25860611
- Plaat1 (phospholipase A and acyltransferase 1): located in, IDA PMID:22134920
- Eci2 (enoyl-Coenzyme A delta isomerase 2): located in, IDA PMID:14561759; IDA PMID:24344334; ISO
- Acbd5 (acyl-Coenzyme A binding domain containing 5): is active in, IBA | located in, ISO
- Acnat1 (acyl-coenzyme A amino acid N-acyltransferase 1): is active in, IBA | located in, IDA PMID:17116739; IEA
- Mpv17 (MpV17 mitochondrial inner membrane protein): located in, IDA PMID:7957077
- Pipox (pipecolic acid oxidase): is active in, IDA PMID:25214427; IBA | located in, IDA PMID:14561759; IEA; ISO
- Agxt (alanine-glyoxylate aminotransferase): is active in, IBA | located in, TAS PMID:7813517; ISS; IEA; ISO
- Hao1 (hydroxyacid oxidase 1, liver): located in, IDA PMID:14561759; ISO; IEA
- Idi2 (isopentenyl-diphosphate delta isomerase 2): is active in, IBA | located in, ISO; ISS; IEA
- Pex14 (peroxisomal biogenesis factor 14): located in, IDA PMID:12488033; IDA (part of Purkinje cell; part of cerebellum) PMID:15026142; IDA (part of glial cell; part of cerebellum) PMID:15026142; IDA (part of testis; part of spermatocyte) PMID:17881773; 3 more
- Abcd3 (ATP-binding cassette, sub-family D member 3): located in, IDA PMID:19010322; IDA (part of spermatocyte) PMID:21460186; IDA PMID:21502359; IDA PMID:28209736; 4 more
- Fis1 (fission, mitochondrial 1): located in, ISS; ISO; IEA; ISS PMID:14561759
- Tmem135 (transmembrane protein 135): located in, IDA PMID:17768142; ISO; IEA
- Pecr (peroxisomal trans-2-enoyl-CoA reductase): is active in, IBA | located in, ISS; IEA; ISO; ISA PMID:10811639
- Crot (carnitine O-octanoyltransferase): is active in, IBA | located in, IDA PMID:6436243; IEA; ISO
- Pex5 (peroxisomal biogenesis factor 5): located in, ISO; ISO PMID:11829486
- Dnm1l (dynamin 1-like): located in, IDA PMID:29853636; ISS; IEA; ISO
- Gnpat (glyceronephosphate O-acyltransferase): located in, IDA PMID:10456321; IEA; ISO
- Acaa1b (acetyl-Coenzyme A acyltransferase 1B): is active in, IBA; ISO | located in, ISS; IEA; ISO
- Cat (catalase): is active in, IBA; ISO | located in, IDA PMID:11156684; IDA PMID:11829486; IDA PMID:17275685; IDA (part of Leydig cell) PMID:17881773; 3 more
- Phyh (phytanoyl-CoA hydroxylase): is active in, IBA | located in, TAS PMID:9326939; ISS; IEA; ISO
- Sting1 (stimulator of interferon response cGAMP interactor 1): located in, IDA PMID:22745163
- Decr2 (2-4-dienoyl-Coenzyme A reductase 2, peroxisomal): is active in, IBA | located in, EXP PMID:10464321; IEA; ISO
- Acot5 (acyl-CoA thioesterase 5): is active in, IBA | located in, IDA PMID:15007068; TAS PMID:16940157; IEA
- Mtarc2 (mitochondrial amidoxime reducing component 2): located in, EXP PMID:17768142; IEA
- Abcd2 (ATP-binding cassette, sub-family D member 2): located in, IDA PMID:8577752; ISO; IEA
- Far2 (fatty acyl CoA reductase 2): located in, IDA PMID:15220348; IEA
- Acot6 (acyl-CoA thioesterase 6): is active in, IBA | located in, TAS PMID:16940157; EXP PMID:17613526; IEA
- Szt2 (SZT2 subunit of KICSTOR complex): is active in, IBA | located in, IDA (part of neuron) PMID:20045724; IEA
- Paox (polyamine oxidase (exo-N4-amino)): located in, IEA
- Nudt7 (nudix hydrolase 7): is active in, IDA PMID:11415433; IBA | located in, IDA PMID:11415433; IDA PMID:12790796; IDA PMID:18799520; IDA PMID:29378847; 1 more
- Mpv17l (Mpv17 transgene, kidney disease mutant-like): located in, ISO; ISS PMID:16631601
- Idh2 (isocitrate dehydrogenase 2 (NADP+), mitochondrial): located in, IDA PMID:18275837; IEA
- Far1 (fatty acyl CoA reductase 1): located in, IDA PMID:15220348; IEA; ISO
- Mgat4a (mannoside acetylglucosaminyltransferase 4, isoenzyme A): located in, ISS
- Urah (urate (5-hydroxyiso-) hydrolase): is active in, IDA PMID:16462750; ISM PMID:16462750 | located in, IEA
- Agps (alkylglycerone phosphate synthase): is active in, IBA | located in, ISO; ISS; IEA
- Acoxl (acyl-Coenzyme A oxidase-like): is active in, IBA | located in, IEA
- Scp2 (sterol carrier protein 2, liver): is active in, IBA | located in, EXP PMID:11003606; EXP PMID:26901662; IDA PMID:26901662; IDA PMID:11003606; 3 more
- Acaa1a (acetyl-Coenzyme A acyltransferase 1A): is active in, IBA; ISO | located in, TAS PMID:11461119; IDA (part of testis; part of Sertoli cell; part of Leydig cell; part of testis) PMID:17881773; ISS; IEA; 1 more
- Dhrs4 (dehydrogenase/reductase 4): is active in, IBA | located in, IDA PMID:12680773; ISS; IEA; ISO
- Eci3 (enoyl-Coenzyme A delta isomerase 3): located in, IDA (part of metanephros) PMID:24344334; IEA; ISO
- Nudt12 (nudix hydrolase 12): is active in, IBA | located in, ISS; IEA; ISO; ISO PMID:12790796
- Myo5a (myosin VA): colocalizes with, ISO
- Acox1 (acyl-Coenzyme A oxidase 1, palmitoyl): is active in, IBA; ISO | located in, IDA (part of testis; part of Sertoli cell) PMID:17881773; TAS PMID:8798738; IEA; ISO
- Pex13 (peroxisomal biogenesis factor 13): located in, IDA (part of liver) PMID:11829486; IDA PMID:14561759; IDA (part of testis; part of spermatocyte) PMID:17881773; IDA (part of spermatocyte) PMID:21460186; 3 more
- Acox2 (acyl-Coenzyme A oxidase 2, branched chain): is active in, IBA | located in, IEA; ISS; ISO
- Ccdc33 (coiled-coil domain containing 33): is active in, IBA | located in, IDA PMID:20068295
- Pex1 (peroxisomal biogenesis factor 1): is active in, ISO | located in, IDA PMID:14561759; IEA; ISO
- Pnpla8 (patatin-like phospholipase domain containing 8): located in, IDA PMID:17213206; IEA; ISO
- Hacl1 (2-hydroxyacyl-CoA lyase 1): is active in, IBA | located in, TAS PMID:11171065; ISS; IEA; ISO

Genes annotated directly: located in, ISO (14):
- Siglech (sialic acid binding Ig-like lectin H)
- Pxmp2 (peroxisomal membrane protein 2)
- Fdps (farnesyl diphosphate synthetase)
- Mvd (mevalonate (diphospho) decarboxylase)
- Tkt (transketolase)
- Abcd4 (ATP-binding cassette, sub-family D member 4)
- Ide (insulin degrading enzyme)
- Aldh3a2 (aldehyde dehydrogenase family 3, subfamily A2)
- Vwa8 (von Willebrand factor A domain containing 8)
- Pmvk (phosphomevalonate kinase)
- Acsl4 (acyl-CoA synthetase long-chain family member 4)
- Pex2 (peroxisomal biogenesis factor 2)
- Cd33 (CD33 molecule)
- Akap11 (A kinase anchor protein 11)

Genes annotated directly: is active in, IBA | located in, IEA; ISO (6):
Acox3 Baat Crat Ephx2 Gstk1 Pex26

Genes annotated directly: located in, ISS; IEA; ISO (8):
Amacr, Depp1, Hsdl2, Kcnip4, Mlycd, Mul1, Mvk, Rida

Genes annotated directly: located in, IEA; ISO (12):
Pxmp4, Ech1, Slc25a17, Pex7, Trim37, Hmgcl, Vim, Abcd1, Marf1, Pex16, Pex11g, Pex19

Genes annotated directly: located in, ISO; IEA (7):
- Gbf1 (golgi-specific brefeldin A-resistance factor 1)
- Nos2 (nitric oxide synthase 2, inducible)
- Pex10 (peroxisomal biogenesis factor 10)
- Pex11a (peroxisomal biogenesis factor 11 alpha)
- Pex11b (peroxisomal biogenesis factor 11 beta)
- Pex12 (peroxisomal biogenesis factor 12)
- Pex3 (peroxisomal biogenesis factor 3)

Genes annotated directly: is active in, IBA (4):
Pik3c3, Nudt17, Acot1, Acot2

Genes annotated directly: is active in, IBA | located in, ISO; IEA (4):
Idh1, Lonp2, Prdx5, Sod1

Shown not to apply (4):
- Abcd4 : located in, IDA PMID:19010322
- Acsbg1 (acyl-CoA synthetase bubblegum family member 1): located in, IDA PMID:14516277
- Pmvk : located in, ISS
- Tirap (toll-interleukin 1 receptor (TIR) domain-containing adaptor protein): located in, IDA PMID:20451243

Further genes annotated to more specific terms (21):
Acsl1, Acsl3, Acsl6, Arf1, Atad1, Atm, Cav1, Crym, Fabp1, Fndc5, Hmgcr, Hspd1, Marchf5, Mgst1, Nbr1, Pex5l, Pjvk, Pomc, Prdx1, Rab8b, Tmem35a

Identifier: GO:0005777
Parent terms: is a microbody
Child terms with annotated genes: peroxisomal membrane (59); peroxisomal matrix (38)
